# regulation of superoxide anion generation

Organism: Homo sapiens
Source: miEAA, miRPathDB GO Biological process mature

microRNAs (4):
- hsa-miR-133a-3p
- hsa-miR-133b
- hsa-miR-146a-5p
- hsa-miR-574-3p
